Organism: Mus musculus
Source: Alliance of Genome Resources disease annotations
Evidence codes: IEA electronic annotation

Associated genes (1):
- Zfpm2 (zinc finger protein, multitype 2): implicated via orthology, IEA based on ZFPM2 (Hsa)

Disease: 46,XY sex reversal 9
A 46 XY sex reversal characterized by an XY karyotype, phenotypically female genitalia and failure to develop secondary sexual characteristics at puberty including menstruation that has material basis in heterozygous mutation in the ZFPM2 gene on chromosome 8q23.1.
Identifier: DOID:0111770
Synonyms: 46,XY sex reversal, ZFPM2-related; SRXY9
Parent terms: is a autosomal dominant disease; is a 46,XY complete gonadal dysgenesis
